MEF2B (myocyte enhancer factor 2B)
Homo sapiens, ChEA3 tissue library, endocrine glands

Content: genes co-expressed with the factor in samples of this tissue

Co-expressed genes (300):
RP11-71B7.1, RPL31P52, GAS2L2, GS1-304P7.2, LAG3, RP11-681L4.2, SPMAP1, RP11-358N4.3, IMPDH1P6, CYP4F2, KRTAP5-8, RP11-368M16.10, PTBP1P, SLAMF9, CTBP2P7, REXO1L4P, ZEB2P1, GAGE10, OR7E115P, AK4P2, CTC-499B15.1, C3P1, TMEM89, IL22RA2, OR7E15P,
RP11-378I6.2, RP11-561N12.5, TAS2R62P, RP11-366M4.18, ESRRAP1, TP53TG3E, RP11-546B8.6, OR52B3P, LMX1A, PDX1, CTD-2126E3.5, MARK2P13, VAX1, OR1G1, NPAS4, ZSWIM5P2, SPATA31D2P, TBC1D3P6, PADI6, CFHR5, MROH3P, HM190170.1, AC136616.1, PLA2G2F, SLC22A12,
SMARCE1P5, ENO1P2, PPP1R26P2, AC005014.5, RP11-366M4.8, RP11-504E21.1, UNC93A, AZGP1P2, FAM166AP3, RP11-126O22.6, RP11-679I18.4, OR6B1, DUX4L34, ZSWIM5P1, TMCO5A, PPP1R26P5, RP11-379K17.5, KRT8P32, PUDPP1, RP11-597A11.4, SPPL2C, RP11-83A24.1, KRT8P47, RP11-694I15.7, RP11-147B8.4,
RP11-347H15.2, RP5-1059H15.1, NCAN, OR8D4, C4orf50, VN1R76P, OR8K5, AADACL3, TSPY2, RP11-85L21.5, TRIM49D1, IFNA4, TSPY3, ASNSP6, CTC-360J11.7, LL0XNC01-116E7.5, OR51F3P, ITM2BP1, KRT8P7, SSX7, RP11-391J13.1, AC084121.17, RP11-108N13.1, AC006466.5, RP11-1084J3.1,
CLUHP5, RP11-20B24.3, SRIP1, CTD-2110K23.1, LPCAT2BP, OR10K1, TSPY8, CHRM1, ATOH1, FRG2LP, SNAI3, PYHIN5P, AC092421.1, TSPY10, CTD-2267G17.2, MRNIP, RPSAP62, OR3A2, OR13C9, SPATC1, CH17-13I23.2, CTD-3088G3.4, RIMKLBP1, CIMIP7, CRISP1,
OR4K14, GUSBP10, GARIN1A, RP11-348A7.1, RP11-126O22.7, RP11-213G2.5, SLC38A8, COL6A4P2, RP11-384B12.3, RP11-323I15.2, TBX10, SERBP1P3, RP11-25C15.1, RFKP2, CYP4F34P, TRMT112P7, TSEN15P1, RP11-163O19.3, HTR1B, RP11-378J18.6, DUX4, FUNDC2P4, RBM22P5, AZGP1P1, RP11-306K13.1,
SNRPFP2, RP11-744H18.1, MAFIP, RP11-351I21.6, RP11-3K24.1, RP11-9E13.4, KCNH4, RP11-19G24.2, RP11-108B14.4, TRPC3, MTND5P3, ETV3L, SLC25A5P6, DUSP29, RP11-548K12.4, OR5B2, DUX4L46, KIF2B, RPS5P2, AC023274.6, OR10H4, RP11-184C23.4, RP11-635O16.1, CEND1P1, IFNA16,
FAM166AP2, PDIA2, XXBAC-B476C20.10, FAM90A21P, TUBB4BP5, OR5AW1P, RP11-160C18.4, ISX, RP11-434C1.5, C1GALT1P3, NPB, ABCD1P3, PPP2R2DP1, DUX4L37, CTD-2272G21.2, SSX6P, GUCY2GP, TRIM49D2, PRAMEF5, PRB1, CTD-2022H16.1, C16orf90, RP11-1325J9.1, CYP2G2P, TP53TG3C,
GJC3, AC112198.1, CCT4P1, CTB-50L17.2, GRM2, NLRP6, SNX33P1, OR7E111P, AF131216.1, USP17L7, SAXO4, UNC93B7, PGC, SDCBPP2, RP11-506H20.2, RP11-807H22.6, ARMH1, RP11-451O13.1, CH507-154B10.3, AC087499.5, DUSP8P2, CNFN, OR5P1P, PFKFB1, TMEM150A,
CRYGS, CTD-2517O10.5, OR4C15, OLFM3, RP11-74E24.2, RP11-67H24.1, CTD-2224J9.7, RP11-561O4.1, PTMAP1, AC027124.2, DNM1P48, RP11-536C10.11, OR2T11, RP11-3J11.1, RP11-44F14.4, PPP6R2P1, OR10G5P, RP11-96K14.1, RP11-613H2.3, MRPS21P8, PCMTD1P7, AHCYP4, POM121L10P, CCIN, HMGA1P7,
FAM194C, NPIPB9, RP11-690C23.4, RP11-331F4.1, NOX3, ZSWIM5P3, H1-8, AFG3L2P1, IZUMO4, DAGLB, TBC1D29P, HMGB3P5, OR7E140P, OR7E4P, GRID2IP, AC069513.1, FEN1P1, DHX34, MYF5, CTD-2119L1.1, USP17L8, TERT, ELOF1, CCDC63, RP11-9M16.3,
PIGZ, CEACAMP1, SPDYE20P, JOSD2, DPRXP4, FOXD3, RP11-548K12.3, IGFL1P1, GLP2R, MGAT4D, GPR61, CIMAP2, RP11-173M1.5, RP11-803B1.2, HOXA2, CGB7, CCDC78, TAS2R5, BTBD18, SCOCP1, PPP1R10P1, CTA-292E10.7, GAPDHP55, RPL21P24, RPLP2
